chemical compound accumulation: increased rate (ethanol)
Saccharomyces cerevisiae S288C, Saccharomyces Genome Database phenotype annotations

Parent terms: is a chemical compound accumulation: increased rate

Genes whose perturbation gives this phenotype (1):
- PAD1 (phenylacrylic acid decarboxylase PAD1): overexpression, homozygous diploid PMID:11693915
